Wheeze/whistling in the chest in last year 2316
Homo sapiens, Enrichr library UK Biobank GWAS v1

Set type: genes mapped to variants associated with a trait
Resource: https://www.ukbiobank.ac.uk/tag/gwas/

Genes (43):
- BACH2 (BACH transcriptional regulator 2)
- BLTP1 (bridge-like lipid transfer protein family member 1)
- BTBD7 (BTB domain containing 7)
- C6orf118 (chromosome 6 open reading frame 118)
- CD247 (CD247 molecule)
- CEP112 (centrosomal protein 112)
- CLEC16A (C-type lectin domain containing 16A)
- D2HGDH (D-2-hydroxyglutarate dehydrogenase)
- DIPK1B (divergent protein kinase domain 1B)
- DPYD (dihydropyrimidine dehydrogenase)
- EMSY (EMSY transcriptional repressor, BRCA2 interacting)
- FOXP2 (forkhead box P2)
- GATA3 (GATA binding protein 3)
- GRB7 (growth factor receptor bound protein 7)
- HLA-B (major histocompatibility complex, class I, B)
- HLA-DPB1 (major histocompatibility complex, class II, DP beta 1)
- HLA-DQA1 (major histocompatibility complex, class II, DQ alpha 1)
- HLA-DRB1 (major histocompatibility complex, class II, DR beta 1)
- ID2 (inhibitor of DNA binding 2)
- IL13 (interleukin 13)
- IL33 (interleukin 33)
- IL33R (interleukin 33 receptor)
- KCNG2 (potassium voltage-gated channel modifier subfamily G member 2)
- LCE5A (late cornified envelope 5A)
- LPP (LIM domain containing preferred translocation partner in lipoma)
- METTL15 (methyltransferase 15, mitochondrial 12S rRNA N4-cytidine)
- MKI67 (marker of proliferation Ki-67)
- MOSPD1 (motile sperm domain containing 1)
- PHB1 (prohibitin 1)
- PTPRD (protein tyrosine phosphatase receptor type D)
- RBM6 (RNA binding motif protein 6)
- SIK2 (salt inducible kinase 2)
- SLC44A5 (solute carrier family 44 member 5)
- SLC7A10 (solute carrier family 7 member 10)
- SMAD3 (SMAD family member 3)
- STAT5A (signal transducer and activator of transcription 5A)
- STAT6 (signal transducer and activator of transcription 6)
- SYT14 (synaptotagmin 14)
- TCP11 (t-complex 11)
- THEM4 (thioesterase superfamily member 4)
- TNXB (tenascin XB)
- TSLP (thymic stromal lymphopoietin)
- ZGPAT (zinc finger CCCH-type and G-patch domain containing)
